# negative regulation of histone acetylation

Organism: Homo sapiens
Source: miEAA, miRPathDB GO Biological process mature

microRNAs (6):
- hsa-miR-210-3p
- hsa-miR-26a-5p
- hsa-miR-543
- hsa-miR-9-5p
- hsa-miR-199b-5p
- hsa-miR-145-5p
